phosphatidic acid biosynthetic process
Homo sapiens, Gene Ontology annotations

The chemical reactions and pathways resulting in the formation of phosphatidic acid, any derivative of glycerol phosphate in which both the remaining hydroxyl groups of the glycerol moiety are esterified with fatty acids.

Identifier: GO:0006654
Synonyms: phosphatidate biosynthesis; phosphatidic acid anabolism; phosphatidic acid biosynthesis; phosphatidic acid formation; phosphatidic acid synthesis
Parent terms: is a phosphatidic acid metabolic process; is a glycerophospholipid biosynthetic process
Aspect: biological process
Evidence codes: IBA biological aspect of ancestor; IDA direct assay; IEA electronic annotation; IGI genetic interaction; IMP mutant phenotype; ISS sequence or structural similarity; TAS traceable author statement

Genes annotated directly (14):
- ABHD5 (abhydrolase domain containing 5, lysophosphatidic acid acyltransferase): involved in, IDA PMID:18606822; IBA
- AGPAT1 (1-acylglycerol-3-phosphate O-acyltransferase 1): involved in, IGI PMID:9212163; TAS; IBA
- AGPAT2 (1-acylglycerol-3-phosphate O-acyltransferase 2): involved in, IGI PMID:9212163; TAS PMID:9212163; TAS; IBA
- DGKA (diacylglycerol kinase alpha): involved in, IDA PMID:15544348; IDA PMID:2175712; IDA PMID:22627129; IBA; 1 more
- DGKB (diacylglycerol kinase beta): involved in, ISS; IBA
- DGKD (diacylglycerol kinase delta): involved in, IDA PMID:17880279; IDA PMID:23949095; IBA
- DGKE (diacylglycerol kinase epsilon): involved in, IDA PMID:15544348; IDA PMID:19744926; IDA PMID:22108654
- DGKG (diacylglycerol kinase gamma): involved in, IDA PMID:8034597; IBA; IEA
- DGKH (diacylglycerol kinase eta): involved in, ISS; IBA
- DGKQ (diacylglycerol kinase theta): involved in, IDA (happens during phosphorylation) PMID:22732145; IMP (part of cellular response to cAMP) PMID:23610160; IMP (part of cellular response to bile acid; regulates gluconeogenesis) PMID:23767959; IDA PMID:23949095; 1 more
- DGKZ (diacylglycerol kinase zeta): involved in, TAS PMID:15157668; IDA PMID:15544348; IDA PMID:19744926; ISS; 1 more
- GPAM (glycerol-3-phosphate acyltransferase, mitochondrial): involved in, TAS; ISS
- GPAT2 (glycerol-3-phosphate acyltransferase 2, mitochondrial): involved in, TAS; ISS; IEA
- PNPLA3 (patatin like domain 3, 1-acylglycerol-3-phosphate O-acyltransferase): involved in, IDA (has input lysophosphatidic acid) PMID:22560221; IBA; IEA

Genes annotated directly: involved in, TAS; IEA (4):
PLD1, LIPH, PLD2, LIPI

Genes annotated directly: involved in, TAS (10):
LPCAT4 LCLAT1 ACP6 GNPAT AGPAT3 GPAT3 GPAT4 AGPAT5 AGPAT4 LPCAT1

Genes annotated directly: involved in, IBA (4):
- ABHD8 (abhydrolase domain containing 8)
- ABHD4 (abhydrolase domain containing 4, N-acyl phospholipase B)
- DGKI (diacylglycerol kinase iota)
- DGKK (diacylglycerol kinase kappa)
